COPI-coated vesicle membrane
Dictyostelium discoideum, Gene Ontology annotations

The lipid bilayer surrounding a COPI-coated vesicle.

Identifier: GO:0030663
Synonyms: COPI coated vesicle membrane
Parent terms: is a Golgi-associated vesicle membrane; is a coated vesicle membrane; part of COPI-coated vesicle
Child terms with annotated genes: COPI vesicle coat (11)
Aspect: cellular component
Evidence codes: IEA electronic annotation

Genes annotated directly: located in, IEA (7):
copB, copG, copZ1, copB2, DDB_G0293086, DDB_G0268702, copE

Further genes annotated to more specific terms (4):
DDB_G0286735, copA, tstD, DDB_G0289571
